Relations of Homo sapiens AIDA in curated interaction databases, through Pathway Commons

AIDA interacts with ANXA5 (BioGRID) [PMID 35831314]; APP (BioGRID) [PMID 21832049]; ATG16L1 (BioGRID) [PMID 30196744]; BRD4 (IntAct) [PMID 22761572]; CENPM (BioGRID) [PMID 33961781]; DDIT4L (IntAct/BioGRID) [PMID 32296183]; DDX41 (IntAct/BioGRID) [PMID 32296183]; DOCK3 (BioGRID) [PMID 33961781]; EMSY (IntAct/BioGRID) [PMID 32296183]; FAM118A (IntAct/BioGRID) [PMID 25416956, 32296183]; FMR1 (IntAct) [PMID 31413325]; FSD1 (IntAct/BioGRID) [PMID 26186194, 28514442, 33961781]; GGA1 (BioGRID) [PMID 35831314]; HMGN2 (IntAct/BioGRID) [PMID 30021884]; LNX1 (IntAct/BioGRID) [PMID 25416956, 30886144]; MRE11 (BioGRID) [PMID 26344197]; MVB12A (BioGRID) [PMID 35831314]; NFKBIA (IntAct/BioGRID) [PMID 26186194, 28514442, 33961781]; NMRAL1 (BioGRID) [PMID 31796584]; PCCA (BioGRID) [PMID 35831314]; PINX1 (IntAct/BioGRID) [PMID 21900206, 32296183]; PLEKHF2 (IntAct/BioGRID) [PMID 21516116]; POU3F1 (BioGRID) [PMID 33961781]; RPL36A (IntAct/BioGRID) [PMID 32296183]; SLC25A41 (IntAct/BioGRID) [PMID 26186194, 28514442, 33961781].
AIDA interacts with TMEM185A (IntAct/BioGRID) [PMID 26186194, 28514442, 33961781]; TNFAIP3 (IntAct/BioGRID) [PMID 28514442, 33961781]; TRIM67 (BioGRID) [PMID 36215168]; ZDHHC17 (IntAct/BioGRID) [PMID 24705354]; ZRANB1 (BioGRID) [PMID 35944360].